# histone H3K36 demethylase activity

Organism: Candida albicans SC5314
Source: Gene Ontology annotations
Aspect: molecular function
Evidence codes: IBA biological aspect of ancestor

Catalysis of the removal of a methyl group from a modified lysine residue at position 36 of the histone H3 protein. This is a dioxygenase reaction that is dependent on Fe(II) and 2-oxoglutarate.

Genes annotated directly (2):
- CAALFM_C402570CA (uncharacterized protein): enables, IBA
- CAALFM_C402690WA (uncharacterized protein): enables, IBA

Identifier: GO:0051864
Synonyms: [histone-H3]-lysine-36 demethylase activity; histone demethylase activity (H3-K36 specific); histone H3-K36 demethylase activity; histone H3-lysine-36 demethylase activity; histone H3-methyl-lysine-36 demethylase activity; histone-lysine (H3-K36) demethylase activity
Parent terms: is a 2-oxoglutarate-dependent dioxygenase activity; is a histone H3 demethylase activity
